Set: oxysterol binding
Species: Homo sapiens
Database: Harmonizome dataset GO Molecular Function Annotations 2025
Description: Interacting selectively and non-covalently with oxysterol, an oxidized form of cholesterol. (Gene Ontology, GO_0008142)
Link: http://amigo.geneontology.org/amigo/term/GO:0008142
Set type: molecular function
Association: gene-molecular function associations from curated gene annotations
Measurement: association by literature curation

Genes (15):
- CAV1 (caveolin 1)
- EPHX1 (epoxide hydrolase 1)
- GAS1 (growth arrest specific 1)
- GPR183 (G protein-coupled receptor 183)
- INSIG1 (insulin induced gene 1)
- INSIG2 (insulin induced gene 2)
- OSBP (oxysterol binding protein)
- OSBPL5 (oxysterol binding protein like 5)
- RORA (RAR related orphan receptor A)
- RORC (RAR related orphan receptor C)
- SMOX (spermine oxidase)
- TMEM97 (transmembrane protein 97)
- VDAC1 (voltage dependent anion channel 1)
- VDAC2 (voltage dependent anion channel 2)
- VMA12 (vacuolar ATPase assembly factor VMA12)
